Organism: Homo sapiens
Source: MSigDB 2026.2.Hs, GO biological process

Members (27):
- MIR298 (microRNA 298)
- ABCA7 (ATP binding cassette subfamily A member 7)
- ABCA2 (ATP binding cassette subfamily A member 2)
- MIR644A (microRNA 644a)
- NECAB1 (N-terminal EF-hand calcium binding protein 1)
- BACE2 (beta-secretase 2)
- MIR31 (microRNA 31)
- MIR520C (microRNA 520c)
- NECAB3 (N-terminal EF-hand calcium binding protein 3)
- MIR106A (microRNA 106a)
- AGO2 (argonaute RISC catalytic component 2)
- MIR323A (microRNA 323a)
- NECAB2 (N-terminal EF-hand calcium binding protein 2)
- MIR144 (microRNA 144)
- RECK (reversion inducing cysteine rich protein with kazal motifs)
- ADAM10 (ADAM metallopeptidase domain 10)
- MIR153-1 (microRNA 153-1)
- MIR17 (microRNA 17)
- MIR20A (microRNA 20a)
- ITM2B (integral membrane protein 2B)
- MIR101-1 (microRNA 101-1)
- SOAT1 (sterol O-acyltransferase 1)
- GDPD5 (glycerophosphodiester phosphodiesterase domain containing 5)
- ITM2C (integral membrane protein 2C)
- MIR147A (microRNA 147a)
- MIR455 (microRNA 455)
- ITM2A (integral membrane protein 2A)

Gene set: GOBP_AMYLOID_PRECURSOR_PROTEIN_BIOSYNTHETIC_PROCESS
amyloid precursor protein biosynthetic process
Exact source: GO:0042983
